# RNA polymerase III type 3 promoter sequence-specific DNA binding

Organism: Candidozyma auris
Source: Gene Ontology annotations
Aspect: molecular function
Evidence codes: IEA electronic annotation

Binding to a sequence of DNA that is a part of a type 3 promoter that controls transcription by RNA polymerase III (Pol III). A type 3 Pol III promoter is composed of elements upstream of the transcription start site, including a TATA box. The human U6 snRNA gene has a type 3 promoter. Type 3 Pol III promoters have not been observed in S. cerevisiae.

Genes annotated directly (2):
- B9J08_001354: enables, IEA
- B9J08_005119: enables, IEA

Identifier: GO:0001006
Parent terms: is a RNA polymerase III cis-regulatory region sequence-specific DNA binding
